ligase activity, forming phosphoric ester bonds
Caenorhabditis elegans, Gene Ontology annotations

Catalysis of the joining of two molecules, or two groups within a single molecule, via a phosphoric ester bond, with the concomitant hydrolysis of the diphosphate bond in ATP or a similar triphosphate.

Identifier: GO:0016886
Parent terms: is a ligase activity
Child terms with annotated genes: DNA ligase activity (5); RNA ligase activity (1)
Aspect: molecular function
Evidence codes: IEA electronic annotation

Genes annotated directly (1):
- rtcb-1 (RNA-splicing ligase RtcB homolog): enables, IEA

Further genes annotated to more specific terms (5):
F23F1.5, K07C5.3, lig-1, lig-4, Y73B6BL.14
